Organism: Mus musculus
Source: MSigDB 2026.2.Mm, GO molecular function

Members (84):
4930486L24Rik, Adgb, Atg4a, Atg4b, Atg4c, Atg4d, BC051665, Blmh, Capn1, Capn10, Capn11, Capn12, Capn13, Capn15, Capn2, Capn3, Capn5, Capn7, Capn8, Capn9, Capns1, Capns2, Casp1, Casp12, Casp14,
Casp2, Casp3, Casp4, Casp6, Casp7, Casp8, Casp9, Cflar, Cts3, Cts6, Cts7, Cts8, Ctsb, Ctsc, Ctsf, Ctsh, Ctsj, Ctsk, Ctsl, Ctsll3, Ctsm, Ctso, Ctsq, Ctsr, Ctss,
Ctsw, Ctsz, Espl1, Gpaa1, Lgmn, Malt1, Pigk, Pigu, Senp1, Senp2, Senp5, Senp6, Senp7, Sfrp1, Tinag, Uchl1, Usp1, Usp10, Usp11, Usp12, Usp13, Usp15, Usp16, Usp20, Usp27x,
Usp29, Usp30, Usp33, Usp34, Usp37, Usp48, Usp49, Usp7, Usp9x

Gene set: GOMF_CYSTEINE_TYPE_ENDOPEPTIDASE_ACTIVITY
cysteine-type endopeptidase activity
Exact source: GO:0004197
